Organism: Mus musculus
Source: CellMarker 2.0
Tissue: Intestinal crypt
Condition: normal

Marker genes (2):
- Anxa1 (annexin A1): experiment (PMID 35165449)
- Clu (clusterin): experiment (PMID 35165449)

Cell type: Regenerative stem cell, Intestinal crypt
Papers: Deterministic scRNA-seq captures variation in  intestinal crypt and organoid composition. Nature methods 2022 (PMID 35165449)
